# morphogenesis of a polarized epithelium

Organism: Danio rerio
Source: Gene Ontology annotations
Aspect: biological process
Evidence codes: IMP mutant phenotype

The morphogenetic process in which the anatomical structures of a polarized epithelium are generated and organized. A polarized epithelium is an epithelium where the epithelial sheet is oriented with respect to the planar axis.

Genes annotated directly (1):
- prkci (protein kinase C, iota): acts upstream of or within, IMP PMID:11591316

Further genes annotated to more specific terms (14):
vangl2, ift70, upk3b, myo9aa, fn1a, scrib, invs, fat4, hand2, cldn7b, stat3, cdh2, b9d2, intu

Identifier: GO:0001738
Synonyms: epithelial polarization
Parent terms: is a morphogenesis of an epithelium
Child terms with annotated genes: establishment of planar polarity (9); polarized epithelial cell differentiation (5)
